microRNA set: negative regulation of leukocyte cell-cell adhesion (GO:1903038)
Species: Homo sapiens
Database: miEAA, GO Annotations indirect mature

microRNAs (249):
hsa-miR-382-3p, hsa-miR-7110-3p, hsa-miR-384, hsa-miR-4426, hsa-miR-7-2-3p, hsa-miR-485-5p, hsa-miR-4775, hsa-miR-1233-5p, hsa-miR-496, hsa-miR-6509-3p, hsa-miR-6757-5p, hsa-miR-27a-5p, hsa-miR-2114-3p, hsa-miR-4757-3p, hsa-miR-608, hsa-miR-26a-5p, hsa-miR-378c, hsa-miR-378b, hsa-miR-124-3p, hsa-miR-7843-3p, hsa-miR-362-3p, hsa-miR-192-5p, hsa-miR-3124-3p, hsa-miR-5571-3p, hsa-miR-6764-3p,
hsa-miR-8067, hsa-miR-30c-1-3p, hsa-miR-27a-3p, hsa-miR-6720-5p, hsa-miR-330-5p, hsa-miR-141-5p, hsa-miR-5007-3p, hsa-miR-30c-5p, hsa-miR-944, hsa-miR-6772-3p, hsa-miR-6756-5p, hsa-miR-4699-5p, hsa-miR-10b-5p, hsa-miR-4272, hsa-miR-8063, hsa-miR-6797-5p, hsa-miR-3941, hsa-miR-34a-5p, hsa-miR-8085, hsa-miR-3667-3p, hsa-miR-183-5p, hsa-miR-30c-2-3p, hsa-miR-185-3p, hsa-miR-4638-3p, hsa-miR-374b-5p,
hsa-miR-30d-5p, hsa-miR-1249-5p, hsa-miR-9-5p, hsa-miR-6878-5p, hsa-miR-1297, hsa-miR-548az-3p, hsa-miR-188-5p, hsa-miR-32-5p, hsa-let-7b-5p, hsa-miR-892c-3p, hsa-miR-6076, hsa-miR-365a-3p, hsa-miR-326, hsa-miR-30e-5p, hsa-miR-141-3p, hsa-miR-708-5p, hsa-miR-3671, hsa-miR-548f-3p, hsa-miR-92b-3p, hsa-miR-340-5p, hsa-miR-518c-5p, hsa-miR-6824-3p, hsa-miR-302d-3p, hsa-miR-4662b, hsa-miR-93-3p,
hsa-miR-184, hsa-miR-149-5p, hsa-miR-4755-3p, hsa-miR-3188, hsa-miR-134-3p, hsa-miR-30a-5p, hsa-miR-99a-5p, hsa-miR-637, hsa-miR-27b-3p, hsa-miR-302a-3p, hsa-miR-196b-5p, hsa-miR-4652-3p, hsa-miR-1279, hsa-miR-126-5p, hsa-miR-4676-3p, hsa-miR-4647, hsa-miR-126-3p, hsa-miR-6781-3p, hsa-miR-6884-5p, hsa-let-7f-1-3p, hsa-miR-32-3p, hsa-miR-33a-5p, hsa-miR-378d, hsa-miR-4700-3p, hsa-miR-149-3p,
hsa-miR-606, hsa-miR-9-3p, hsa-miR-7975, hsa-miR-208a-5p, hsa-miR-4779, hsa-miR-193b-3p, hsa-miR-143-3p, hsa-miR-130a-3p, hsa-miR-2681-5p, hsa-miR-101-3p, hsa-miR-302b-3p, hsa-miR-133b, hsa-miR-3680-5p, hsa-miR-155-5p, hsa-miR-192-3p, hsa-miR-98-3p, hsa-miR-378h, hsa-miR-4268, hsa-miR-409-3p, hsa-miR-18a-3p, hsa-miR-4465, hsa-miR-519c-3p, hsa-miR-4490, hsa-miR-19b-3p, hsa-miR-6806-3p,
hsa-miR-302a-5p, hsa-miR-25-3p, hsa-miR-4724-3p, hsa-miR-181a-2-3p, hsa-miR-603, hsa-miR-125b-5p, hsa-miR-324-5p, hsa-miR-4477a, hsa-miR-127-5p, hsa-miR-7849-3p, hsa-miR-4795-3p, hsa-miR-451a, hsa-miR-199a-3p, hsa-miR-3140-3p, hsa-miR-335-5p, hsa-miR-206, hsa-miR-4666a-3p, hsa-miR-6788-5p, hsa-miR-422a, hsa-miR-3685, hsa-miR-329-3p, hsa-miR-24-1-5p, hsa-miR-331-3p, hsa-miR-130b-5p, hsa-miR-378e,
hsa-miR-3689d, hsa-miR-1305, hsa-miR-494-3p, hsa-miR-550a-5p, hsa-miR-138-5p, hsa-miR-607, hsa-let-7f-2-3p, hsa-miR-6778-5p, hsa-miR-378i, hsa-miR-877-3p, hsa-miR-125a-5p, hsa-miR-1185-1-3p, hsa-miR-381-3p, hsa-miR-1185-2-3p, hsa-miR-5680, hsa-miR-4528, hsa-miR-144-3p, hsa-miR-4743-3p, hsa-miR-302c-3p, hsa-miR-199a-5p, hsa-miR-542-3p, hsa-miR-100-5p, hsa-miR-5692a, hsa-miR-26b-5p, hsa-miR-6817-3p,
hsa-miR-548e-3p, hsa-miR-4742-3p, hsa-miR-6508-5p, hsa-miR-2682-3p, hsa-miR-506-3p, hsa-miR-4774-5p, hsa-miR-590-3p, hsa-miR-423-3p, hsa-miR-8485, hsa-miR-7-1-3p, hsa-let-7b-3p, hsa-miR-5697, hsa-miR-19a-3p, hsa-miR-654-3p, hsa-miR-106b-3p, hsa-miR-300, hsa-miR-1236-3p, hsa-miR-4639-5p, hsa-miR-6755-3p, hsa-miR-6797-3p, hsa-miR-6766-5p, hsa-miR-208b-5p, hsa-miR-335-3p, hsa-miR-185-5p, hsa-miR-92a-3p,
hsa-miR-22-3p, hsa-miR-6849-3p, hsa-miR-4651, hsa-miR-6512-3p, hsa-miR-615-3p, hsa-miR-365b-3p, hsa-miR-378a-3p, hsa-miR-197-3p, hsa-miR-105-5p, hsa-miR-4448, hsa-miR-452-5p, hsa-miR-7114-5p, hsa-miR-4689, hsa-miR-548a-3p, hsa-miR-130b-3p, hsa-miR-548d-5p, hsa-miR-2467-5p, hsa-miR-155-3p, hsa-miR-6819-3p, hsa-miR-6866-3p, hsa-miR-302f, hsa-miR-3191-5p, hsa-miR-6503-3p, hsa-miR-495-3p, hsa-miR-6780a-3p,
hsa-let-7a-3p, hsa-miR-3928-5p, hsa-miR-186-5p, hsa-miR-129-5p, hsa-miR-6731-5p, hsa-miR-4753-3p, hsa-miR-6089, hsa-miR-519d-3p, hsa-miR-5006-5p, hsa-miR-5582-3p, hsa-miR-625-3p, hsa-miR-6873-3p, hsa-miR-30b-5p, hsa-miR-21-5p, hsa-miR-215-5p, hsa-miR-3975, hsa-miR-548ar-3p, hsa-miR-4789-5p, hsa-miR-6877-3p, hsa-miR-6823-3p, hsa-miR-6851-5p, hsa-miR-320a-3p, hsa-miR-6885-3p, hsa-miR-378f
